Organism: Homo sapiens
Source: Harmonizome dataset DisGeNET Gene-Disease Associations
Set type: disease
Association: gene-disease associations curated from genetic association studies
Measurement: genetic association by data aggregation from genome-wide association and other genetic association studies

Genes (8):
POLR1D, POLR1C, MAPK1, CRKL, BCR, TCOF1, EYA1, SIX1

Gene list: Fistula Of Branchial Cleft
Link: https://www.disgenet.org/browser/0/1/0/C0546968
